GO term: lipid transport
Species: Pseudomonas aeruginosa PAO1
Database: Gene Ontology annotations
Description: The directed movement of lipids into, out of or within a cell, or between cells, by means of some agent such as a transporter or pore. Lipids are compounds soluble in an organic solvent but not, or sparingly, in an aqueous solvent.
Identifier: GO:0006869
Parent terms: is a transport; part of lipid localization
Child terms with annotated genes: bile acid and bile salt transport (3); fatty acid transport (5); phospholipid transport (9); lipopolysaccharide transport (12); lipid translocation (2); glycolipid transport (3); intermembrane lipid transfer (4); lipid import into cell (1)
Aspect: biological process
Evidence codes: IBA biological aspect of ancestor; IEA electronic annotation

Genes annotated directly (3):
- PA3212 (ABC transporter ATP-binding protein): involved in, IBA
- PA4456 (ABC transporter ATP-binding protein): involved in, IEA
- PA5159 (multidrug resistance protein): involved in, IEA

Further genes annotated to more specific terms (28):
PA4454 PA4459 migA msbA PA4455 PA3828 PA3239 wzx wapR alg44 atuH wzt PA2800 PA1764 PA4460 PA5307 PA3988 PA1887 ostA PA4562 PA4476 PA2678 wzm PA3827 PA5160
PA3211 PA4589 PA1288
